Nostoc punctiforme: curated Gene Ontology annotations
Source: UniProt-GOA
Evidence codes: EXP inferred from experiment

L-tryptophan dehydrogenase [NAD(P)+] activity (molecular function, GO:0050363)
- nptrpdh (L-tryptophan dehydrogenase): enables, EXP PMID:27815281; enables, EXP PMID:24835098
